Organism: Homo sapiens
Source: Gene Ontology annotations
Aspect: molecular function
Evidence codes: EXP inferred from experiment; IBA biological aspect of ancestor; IDA direct assay; IEA electronic annotation; IGI genetic interaction; IKR key residues; IMP mutant phenotype; ISS sequence or structural similarity; NAS non-traceable author statement; TAS traceable author statement

Genes annotated directly (160):
- ABL1: enables, IDA PMID:11120811; IMP (part of integrin-mediated signaling pathway; part of neuropilin signaling pathway; occurs in endothelial cell; causally upstream of endothelial cell migration; has input PXN) PMID:24863063; IEA
- ABL2: enables, TAS PMID:2198571; IEA
- ACVR1: enables, IDA (has input ENG) PMID:19736306; IEA
- AKT1: enables, TAS PMID:10570282; IDA PMID:31204173; IEA
- AKT3: enables, TAS PMID:10092583; IEA
- ARAF: enables, TAS PMID:3029685; IEA
- ATR: enables, IDA PMID:14657349; TAS PMID:8610130; IEA
- AURKA: enables, IDA PMID:14580337; IDA PMID:19801554; IDA PMID:21600873; IEA
- AURKC: enables, IDA PMID:15670791; IEA
- AVP: enables, IDA PMID:18402937
- BRAF: enables, IDA PMID:17563371; TAS PMID:2284096; IEA
- BUB1: enables, IDA (has input CDC20) PMID:18995837; IDA PMID:22331848; IMP PMID:22331848; IEA; 1 more
- BUB1B: enables, TAS PMID:10477750; IDA PMID:31201382; NAS PMID:9763420; IBA
- CAD: enables, ISS
- CCL2: enables, TAS PMID:9973507
- CCL3: enables, IDA (has input CCR1) PMID:10734056
- CCL5: enables, IDA (has input CCR1) PMID:10734056
- CCL8 (C-C motif chemokine ligand 8): enables, IDA (has input CCR1) PMID:10734056
- CDC42BPB: enables, IDA PMID:21949762; TAS PMID:9418861; IEA
- CDC7: enables, IMP (has input MCM2) PMID:12065429; IMP (has input MCM2; has input MCM2) PMID:15668232; IEA
- CDK1: enables, IDA PMID:22854038; IDA PMID:23574715; NAS PMID:9001210; IEA
- CDK11A: enables, NAS PMID:9750192; IEA
- CDK11B: enables, TAS PMID:1639388; IEA
- CDK12: enables, IDA PMID:11683387; IEA
- CDK13: enables, TAS PMID:1731328; IEA
- CDK17: enables, TAS PMID:1639063; IEA
- CDK5: enables, TAS PMID:1639063; TAS PMID:7834371; IEA
- CDK5R1: enables, TAS PMID:7592934
- CDK7: enables, TAS PMID:7533895; IEA
- CDK8: enables, IMP PMID:30905399; TAS PMID:7568034; IEA
- CDK9: enables, TAS PMID:8170997; IEA
- CDKL2: enables, TAS PMID:9000130; IEA
- CDKL3: enables, TAS PMID:10463609; IEA
- CDKL5: enables, IDA PMID:16935860; IDA PMID:27466189; IEA; IBA
- CHEK1: enables, IMP PMID:22024163; IEA
- CHUK: enables, IDA PMID:20434986; IEA
- CILK1: enables, IDA PMID:19185282; IEA
- COQ8A: enables, ISS
- COQ8B (coenzyme Q8B): enables, IDA (has input COQ3; part of ubiquinone biosynthetic process) PMID:38425362
- CSNK1A1: enables, TAS PMID:10777483; IEA; ISS
- CSNK1D: enables, IDA PMID:16618118; IMP PMID:19591487; TAS PMID:8786104; IEA; 2 more
- CSNK1E: enables, IDA PMID:14722104; IDA (has input DVL2) PMID:17244647; IEA; ISS
- CSNK1G3: enables, TAS PMID:9925945; IEA
- DAPK1: enables, IDA PMID:12730201; IDA PMID:7828849; IEA
- DAPK3: enables, IDA PMID:38009294; IEA
- DCLK1: enables, TAS PMID:9747029; IEA
- DYRK1A: enables, TAS PMID:8769099; TAS PMID:8975710; IEA
- DYRK1B: enables, IDA PMID:11980910; TAS PMID:9918863; IEA
- DYRK3: enables, IDA PMID:10779429; TAS PMID:9748265; IEA
- EEF2K: enables, TAS PMID:9144159
- EIF2AK2: enables, IDA (has input NPM1) PMID:12882984; IDA PMID:15229216; IMP (has input EIF2AK2) PMID:16216244; IDA PMID:18835251; 4 more
- EIF2AK3: enables, TAS PMID:10026192; IDA (has input EIF2S1) PMID:9819435; IEA
- EIF2AK4: enables, IDA (part of response to amino acid starvation; has input EIF2S1) PMID:25329545; IEA
- FAM20C: enables, IDA PMID:34349020
- GRK1: enables, TAS PMID:1656454; TAS PMID:9147475; IEA
- GRK2: enables, IMP PMID:21983013; IEA; ISS
- GRK3: enables, TAS PMID:8427589; IEA
- GRK5: enables, IBA
- GSK3B: enables, IMP (has input GSKIP) PMID:16981698; TAS (has input MAPT) PMID:22988876; TAS (has input GPHN; has input DNM1; has input MAPT; has input DPYSL2) PMID:24115276; IMP PMID:25733715; 2 more
- HASPIN: enables, IDA PMID:11228240
- HIPK2: enables, IDA (has input ZBTB4) PMID:19448668; TAS PMID:9748262; IEA
- HIPK3: enables, IDA PMID:14766760; TAS PMID:9748262; IEA
- IKBKB: enables, IDA PMID:20434986; IEA
- IRAK1: enables, IDA PMID:12054681; TAS; IEA
- JAK2: enables, NAS PMID:9670957; IEA
- LIMK1: enables, NAS PMID:8537403; IEA
- LRRK2: enables, IDA PMID:16269541; IDA PMID:16321986; IDA PMID:17442267; IDA PMID:21850687; 2 more
- LTK: enables, IDA PMID:10445845; IEA
- MAK: enables, NAS PMID:2183027; IEA
- MAP2K1: enables, TAS PMID:10570282; IEA
- MAP2K4: enables, TAS PMID:7716521; IEA
- MAP2K5: enables, TAS PMID:7759517; IEA
- MAP3K1: enables, IDA PMID:15001576; IEA
- MAP3K10: enables, TAS PMID:10801775; TAS PMID:8536694; IEA
- MAP3K12: enables, TAS PMID:8637721; TAS PMID:8663324; IEA
- MAP3K14: enables, IDA PMID:15001576; IEA
- MAP3K2: enables, IDA PMID:15001576
- MAP3K3: enables, IDA PMID:15001576; IMP PMID:33729480; IMP PMID:33891857
- MAP3K5: enables, IDA PMID:11096076; IDA PMID:21771788; IEA
- MAP4K3: enables, TAS PMID:9275185
- MAP4K5: enables, TAS PMID:9038372
- MAPK15: enables, IDA PMID:26595526
- MAPKAPK2: enables, TAS PMID:8179591; IEA
- MINK1: enables, TAS PMID:10708748; IEA
- MMD: enables, IDA PMID:21968647
- MMD2: enables, IDA PMID:21968647
- MTOR: enables, IDA PMID:12150926
- MYO3A: enables, IDA PMID:12672820; IEA
- NEK1: enables, IDA PMID:15604234; IEA; IBA
- NEK10: enables, IDA PMID:20956560; IEA
- NEK2: enables, IDA (has input CEP250; has input PPP1CC) PMID:10880350; IDA PMID:18086858; IMP (has input CEP68; has input CNTLN) PMID:24554434; IDA PMID:26220856; 1 more
- NLK: enables, TAS PMID:10863097; IEA
- NME7: enables, IMP PMID:24807905; IDA PMID:34764205
- PAK1: enables, IDA PMID:8805275; IDA PMID:9852149; IEA
- PAK2: enables, TAS PMID:10748018; IEA
- PAK4: enables, NAS PMID:9822598; IEA
- PDGFRA: enables, IDA PMID:24190966; IEA
- PDGFRB: enables, IDA (has input PDGFRB) PMID:1314164; IEA
- PDK1: enables, IDA PMID:17683942; TAS PMID:7499431; IEA
- PDK2: enables, TAS PMID:10748134; TAS PMID:7499431; IEA
- PDK3: enables, IDA PMID:15861126; IEA
- PDK4: enables, IDA PMID:18658136; TAS PMID:8798399; IEA
- PEAK3: enables, IBA
- PIK3CG: enables, TAS PMID:19376709
- PIK3R4 (phosphoinositide-3-kinase regulatory subunit 4): enables, NAS PMID:8999962; IEA
- PINK1: enables, IMP (has input PINK1) PMID:25527497; IMP PMID:32047033; IEA
- PKDCC: enables, ISS; IEA
- PKMYT1: enables, TAS PMID:9001210; IEA; IBA
- PKN1: enables, TAS PMID:10792047; TAS PMID:8135837; IEA
- PKN2: enables, TAS PMID:7851406; IEA
- PKN3: enables, TAS PMID:10441506; IEA
- PLK1: enables, IDA (has input RGCC) PMID:17146433; IDA PMID:19596235; IDA PMID:22854038; IEA
- PRKAA1: enables, IDA (has input FLCN) PMID:17028174; IDA (has input FNIP1) PMID:17028174; TAS PMID:8557660; IEA
- PRKAA2: enables, TAS PMID:7959015; IEA
- PRKCA: enables, IDA PMID:10770950; IEA
- PRKCD: enables, IDA (occurs in corneal epithelial cell) PMID:24008408; IDA PMID:34593629; IEA
- PRKCE: enables, IDA PMID:19542546; IDA PMID:34593629; IEA
- PRKCG: enables, IDA PMID:15808853; IEA
- PRKCH: enables, IDA PMID:34593629; IEA
- PRKCI: enables, IDA PMID:11724794; IEA
- PRKCQ: enables, IDA PMID:34593629; IEA
- PRKCZ: enables, IDA PMID:10770950; IEA
- PRKD2: enables, IDA PMID:17077180; IEA
- PRKDC: enables, IMP PMID:22504299; IDA PMID:7671312; TAS PMID:7671312
- PRKG1: enables, IMP (has input VASP) PMID:25447536; IEA
- RAF1: enables, TAS PMID:8063729; TAS PMID:8929532; EXP PMID:9446616; IEA
- RASSF2: enables, IGI with STK4 PMID:19962960
- RIPK1: enables, IDA PMID:15001576; IDA PMID:22265413; IMP PMID:22817896; IEA
- RIPK3: enables, TAS PMID:10358032; IDA (has input MLKL; part of necroptotic signaling pathway) PMID:22265413; IMP (part of necroptotic signaling pathway) PMID:22817896; IMP PMID:29883609; 2 more
- RPS6KA3: enables, TAS PMID:10436156; IEA
- RPS6KA6: enables, TAS PMID:10644430; IEA
- RPS6KB1: enables, IDA PMID:17936702; IDA PMID:18952604; IDA PMID:19085255; TAS PMID:1922062; 1 more
- RPS6KB2: enables, TAS PMID:9804755; IEA
- SGK3: enables, TAS PMID:10585774; IEA
- SMG1: enables, TAS PMID:14636577
- SPEGNB: enables, IBA
- SRC: enables, IDA PMID:18616680; IDA PMID:25501895; IEA
- SRPK1: enables, TAS PMID:8208298; IEA
- STK17B: enables, IEA; ISS
- STK24: enables, TAS PMID:9353338
- STK25: enables, TAS PMID:9160885; IEA
- STK26: enables, IDA PMID:11641781; IMP (has input EZR) PMID:22797597; IEA
- STK3: enables, IDA PMID:28087714
- STK4: enables, IGI with RASSF2 PMID:19962960
- SYK: enables, NAS PMID:12885943; IDA PMID:18818202; IEA
- TAF1: enables, IDA (has input TP53; part of cellular response to UV; part of transcription regulator inhibitor activity; part of DNA damage response; part of negative regulation of transcription by RNA polymerase II) PMID:24289924
- TAOK1: enables, NAS PMID:14517247; IEA; ISS (has input TAOK1) PMID:18216281
- TBCK: enables, NAS PMID:12471243
- TBK1: enables, NAS PMID:10581243
- TEK: enables, TAS PMID:8382358; IEA
- TESK1: enables, IMP PMID:15584898; IEA; ISS
- TESK2: enables, TAS PMID:10512679; IEA
- TGFBR1: enables, IDA (has input ENG) PMID:19736306; IEA
- TNIK: enables, IDA (has input STK26) PMID:22797597; IEA
- TNNI3K: enables, IDA PMID:12721663; IMP PMID:38424693; IEA; IBA
- TRPM6: enables, IBA; IEA
- TRPM7: enables, IBA; IEA
- VRK1: enables, IDA (has input BANF1) PMID:22194607; IEA
- WNK1: enables, IMP (has input OSR1; part of signal transduction) PMID:16669787; IEA
- WNK3: enables, IDA (has input SLC12A3; occurs in nephron; has input SLC12A1; occurs in nephron) PMID:16275913; IEA

Genes annotated directly: enables, IEA (300):
IGF1R, NTRK1, MAP3K20, STK16, ACVR2A, EPHB2, DDR1, EPHB4, EPHB1, LATS1, TSSK6, GUCY2D, TSSK2, STK32A, EIF2AK1, NUAK1, STK40, GUCY2F, OXSR1, TIE1, MYLK2, PTK2B, CAMK1G, CDK19, SNRK,
MARK3, MOK, TXK, TRIO, CSNK1G1, NEK4, CDKL4, BMPR1B, BMX, NEK8, STK38L, KALRN, NRBP1, SBK3, BMP2K, PHKG1, BCKDK, PDPK1, WEE2, MAPK7, MAP3K9, BMPR1A, CSNK2A1, YES1, FLT1,
SRPK2, CLK2, SRPK3, AAK1, WEE1, CLK3, MAPK3, EPHA3, EPHA2, PPP1R9B, PRKD1, NPR2, MAST2, MYO3B, CHEK2, MET, CDK4, CSK, EPHA8, PRKG2, MAP2K3, LYN, CAMK2D, MAP2K6, PASK,
ALK, RPS6KA5, PIK3C3, ACVR1C, MASTL, STK39, MAPK9, ERBB4, FGFR1, EPHA4, CDK14, PRKACA, MAP3K7, MAP2K2, CDK15, ERBB2, CAMK1D, STK33, CDKL1, RET, FGFR4, CAMK4, MAPKAPK3, PAK3, MARK1,
ILK, EPHA6, MAPK8, BRSK1, FLT3, MATK, TTK, NEK9, TEX14, FLT4, NUAK2, TNK2, TAOK3, PTK6, MAP3K13, ROCK2, CAMKK2, DMPK, RPS6KA4, SGK1, CCND1, ERBB3, STK11, ULK2, DYRK2,
ROR1, MAST3, FER, BTK, MAP3K11, RPS6KA1, TYRO3, ERN2, EPHB3, TTN, TYK2, IRAK3, CLK1, LCK, BRSK2, PRKACB, STK10, MKNK1, GSK3A, LATS2, AXL, CAMK2A, MST1R, CDK16, KDR,
MAST4, MAP4K4, FGR, PRKACG, GUCY2C, MAP3K15, GRK6, CAMKK1, PLK3, PLK4, PRP4K, TLK2, NIM1K, MAPK10, UHMK1, HIPK4, RIPK2, TRIM28, MUSK, TAOK2, CDK20, STK32C, POMK, DCLK3, NEK6,
TGFBR2, HUNK, ULK1, TSSK4, MAPKAPK5, MYLK4, CSNK2A2, ROCK1, ANKK1, MAST1, LMTK1, ERN1, RPS6KA2, SIK2, ACVRL1, NEK11, FYN, CSNK2A3, SBK1, SLK, CIT, STK36, CSF1R, HCK, ACVR1B,
DDR2, PIM1, JAK3, PIM3, CSNK1G2, SRMS, IKBKE, ACVR2B, VRK2, MARK4, FRK, TP53RK, AKT2, NPR1, MAP3K4, RIPK4, HIPK1, KIT, TNK1, PIM2, MAP3K19, ITK, ROS1, TRIM24, NTRK2,
TSSK1B, ULK3, SBK2, MELK, CDK18, TEC, STK17A, MAP3K6, NEK7, STK32B, DSTYK, INSR, CDK10, PNCK, SIK1, MERTK, CDC42BPA, MYLK3, NTRK3, EPHA1, NEK3, PDPK2P, CLK4, MARK2, CDC42BPG,
CSNK1A1L, JAK1, MKNK2, CAMK1, WNK2, CDK6, PRKCB, STYK1, MAPK6, PHKG2, LIMK2, ROR2, DAPK2, INSRR, DCLK2, ZAP70, ATM, PSKH1, AURKB, MYLK, CAMK2G, TLK1, FES, EPHA5, PRKD3,
CDK3, GAK, SIK3, STK38, SGK2, CAMK2B, BLK, CDK2, MAP3K8, IRAK4, EPHA7, FGFR2, PTK2, DYRK4, FGFR3, GRK7, EGFR, MAPK1, PRKX, PTK7, STK31, PLK2, MAPK4, MAP2K7, PBK

Genes annotated directly: enables, IEA; IBA (18):
GRK4, KSR1, KSR2, LMTK2, LMTK3, MAP3K21, MOS, NEK5, NRK, OBSCN, PDIK1L, PEAK1, PRAG1, RIOK2, RSKR, SPEG, STK35, WNK4

Shown not to apply (15):
- EPHA10 (EPH receptor A10)
- TRIB1 (tribbles pseudokinase 1): enables, TAS PMID:20410507
- STRADA (STE20 related adaptor alpha): enables, IDA PMID:12805220
- RYK: enables, IKR PMID:11135307
- EPHB6 (EPH receptor B6)
- TRIB2 (tribbles pseudokinase 2): enables, ISS
- PXK: enables, NAS PMID:16142408
- RPS6KL1: enables, IKR PMID:12471243; IBA; ISS PMID:12077123
- MLKL: enables, ISS
- SNX15 (sorting nexin 15): enables, IBA
- HSPB8 (heat shock protein family B (small) member 8): enables, IDA PMID:14985082
- RPS6KC1: enables, IDA PMID:12077123; IKR PMID:12471243; IDA PMID:15750338; IBA
- COQ8A : enables, IDA PMID:27499294
- STRADB (STE20 related adaptor beta): enables, IDA PMID:14517248
- COQ8B : enables, IDA PMID:27499294

Complexes and other annotated entities (3):
- Cyclin L1-CDK11A(p110) complex: enables, IDA PMID:23178491
- Cyclin L2-CDK11B(p58) complex: enables, IDA PMID:2217177
- SMG1C protein kinase complex: enables, IDA PMID:31729466

Further genes annotated to more specific terms (87):
A0AB56IDB0, ALPK1, ALPK2, ALPK3, AMHR2, ATP23, BAZ1B, BCR, BLVRA, BMPR2, BRD2, BRD3, BRD4, BRDT, CAMKV, CASK, CCND3, CCNK, CHKA, CIITA, CPNE3, CRIM1, CSNK2B, DCAF1, DGKQ,
DIPK1C, EFEMP1, EFNA3, EFNA4, EFNB3, EPHA10, EPHB6, FASTK, FGFRL1, FJX1, HJV, HTATIP2, ITPKA, LRRK1, LTBP1, LTBP4, LY6G6E, MAP4K1, MAP4K2, MAPK11, MAPK12, MAPK13, MAPK14, MAPKAP1, MLST8,
NME1, NME2, NRBP2, NRP1, NRP2, PAK5, PAK6, PCK1, PCK2, PDGFRL, PGK1, PHKA1, PHKA2, PIK3CA, PIK3CB, PIKFYVE, PKM, PPM1D, PRKAB2, PRKAG1, PRKAG2, PRKAG3, PSKH2, RICTOR, RIOK1,
RIOK3, RPTOR, SOSTDC1, STKLD1, TAF1L, TGFBR3, TGFBR3L, TOP1, TSSK3, TTBK1, TTBK2, VRK3

GO term: protein kinase activity
Catalysis of the phosphorylation of an amino acid residue in a protein, usually according to the reaction: a protein + ATP = a phosphoprotein + ADP.
Identifier: GO:0004672
Parent terms: is a kinase activity; is a phosphotransferase activity, alcohol group as acceptor; is a catalytic activity, acting on a protein
Child terms with annotated genes: protein histidine kinase activity (2); protein serine/threonine kinase activity (434); protein serine/threonine/tyrosine kinase activity (44); protein tyrosine kinase activity (140); transmembrane receptor protein kinase activity (79); histone kinase activity (26); beta-adrenergic receptor kinase activity (4); cyclin-dependent protein kinase activity (30); protein serine kinase activity (using GTP as donor) (1); protein serine kinase activity (362)
